Disease: sensory peripheral neuropathy
Species: Homo sapiens
Database: GenCC gene-disease validity submissions
Identifier: MONDO:0002321

Genes (1):
- SMPDL3A (sphingomyelin phosphodiesterase acid like 3A): limited (autosomal recessive, PanelApp Australia) PMID:33884296
